Organism: Homo sapiens
Source: RegNetwork

Targets (2):
FGF9, QKI

Regulator: FUBP3 (far upstream element binding protein 3)
